# regulation of T cell tolerance induction to tumor cell

Organism: Canis lupus familiaris
Source: Gene Ontology annotations
Aspect: biological process
Evidence codes: IEA electronic annotation

Any process that modulates the frequency, rate, or extent of T cell tolerance induction to tumor cell.

Genes annotated directly (1):
- BTLA (B and T lymphocyte associated): involved in, IEA

Identifier: GO:0002846
Parent terms: is a regulation of T cell mediated immune response to tumor cell; is a regulation of tolerance induction to tumor cell; is a regulation of peripheral T cell tolerance induction
Regulates: regulates T cell tolerance induction to tumor cell
